monoatomic cation homeostasis
Mus musculus, Gene Ontology annotations

Any process involved in the maintenance of an internal steady state of monoatomic cations within an organism or cell. Monatomic cations (also called simple cations) are cations consisting of exactly one atom.

Identifier: GO:0055080
Parent terms: is a monoatomic ion homeostasis
Child terms with annotated genes: regulation of pH (106); magnesium ion homeostasis (17); intracellular monoatomic cation homeostasis (468); copper ion homeostasis (21); manganese ion homeostasis (6); calcium ion homeostasis (269); potassium ion homeostasis (32); sodium ion homeostasis (39); multicellular organismal-level iron ion homeostasis (35)
Aspect: biological process
Further genes annotated only to more specific terms: 553
Evidence codes: IBA biological aspect of ancestor; IDA direct assay; IEA electronic annotation

Genes annotated directly (3):
- Unc80 (unc-80, NALCN activator): involved in, IBA
- Fbxl5 (F-box and leucine-rich repeat protein 5): involved in, IEA
- Wnk1 (WNK lysine deficient protein kinase 1): involved in, IDA PMID:12671053
